pyrimidine dimer repair
Mus musculus, Gene Ontology annotations

The repair of UV-induced T-T, C-T and C-C dimers.

Identifier: GO:0006290
Parent terms: is a DNA repair
Child terms with annotated genes: pyrimidine dimer repair by nucleotide-excision repair (4)
Aspect: biological process
Evidence codes: IDA direct assay; IEA electronic annotation; IMP mutant phenotype; ISO sequence orthology

Genes annotated directly (4):
- Ddb2 (damage specific DNA binding protein 2): acts upstream of or within, IMP PMID:15558025
- Ercc6 (excision repair cross-complementing rodent repair deficiency, complementation group 6): acts upstream of or within, IMP PMID:9150142
- Polb (polymerase (DNA directed), beta): involved in, ISO; IEA
- Polh (polymerase (DNA directed), eta (RAD 30 related)): acts upstream of or within, IDA PMID:10871396

Further genes annotated to more specific terms (4):
- Xpc (xeroderma pigmentosum, complementation group C)
- Ercc1 (excision repair cross-complementing rodent repair deficiency, complementation group 1)
- Sirt1 (sirtuin 1)
- Hmgn1 (high mobility group nucleosomal binding domain 1)
